# mitogen-activated protein kinase kinase binding (GO:0031434)

Organism: Caenorhabditis elegans
Source: WormEnrichr library GO Molecular Function GeneRIF Predicted zscore
Set type: genes predicted for the term from their co-expression with genes already linked to it

Genes (200):
aakg-1, abts-3, ace-2, acy-3, adm-2, aex-3, akap-1, atgp-1, B0198.3, bam-2, bug-1, C24A8.6, C33E10.4, C34B4.2, C34F6.10, camt-1, cdh-1, cebp-1, ckk-1, ckr-2, daf-2, daf-4, daf-5, dep-1, dgk-1,
dip-2, dkf-2, dlk-1, dnbp-1, dyn-1, dys-1, eat-6, egl-10, egl-19, egl-2, egl-27, egl-4, egl-44, egl-8, exc-5, exc-7, F07C6.4, F26F12.3, F28C1.3, F32B5.6, F32B5.7, F46G10.2, F59E12.6, fln-2, fmil-1,
frm-1, frm-3, frm-7, gap-1, gbb-1, gfrl-1, gon-2, gpb-1, gpcp-1, hda-4, hecd-1, hif-1, hipr-1, hlh-30, ilcr-1, inx-1, inx-10, ipla-2, jac-1, jph-1, K02A6.3, K05F1.6, K09F5.6, K10C3.4, kcc-2,
kin-29, klp-4, kpc-1, let-526, let-756, lev-10, lin-14, lin-59, lst-6, M02E1.1, magi-1, mca-3, mdt-15, mef-2, mig-38, mig-39, miz-1, mlk-1, mml-1, mnk-1, mpz-1, mrp-1, mrp-2, ncr-1, ndnf-1,
nhl-2, nhr-3, nhr-88, nkb-1, nlg-1, nlr-1, nrx-1, olrn-1, pac-1, pad-1, par-1, pde-2, pde-4, pde-6, pef-1, pezo-1, phkb-1, pis-1, pitp-1, pkc-1, plc-1, pld-1, plx-1, plx-2, pqn-87,
pry-1, ptp-1, ptp-3, qui-1, R04E5.8, R06C1.6, rabx-5, rbc-1, rbc-2, rbf-1, rgs-6, rin-1, rpi-2, rpm-1, sea-2, sem-4, set-16, shn-1, skn-1, slo-1, sma-9, spc-1, spv-1, sup-37, T04C9.1,
T13H5.1, T23F2.2, T28B11.1, T28D6.4, tax-6, tbc-14, tent-5, toe-4, tol-1, tub-2, twk-2, unc-10, unc-103, unc-116, unc-13, unc-14, unc-16, unc-2, unc-26, unc-33, unc-34, unc-36, unc-44, unc-49, unc-53,
unc-68, unc-70, unc-73, unc-79, unc-82, unc-83, vab-1, vab-10, vhp-1, vps-50, W06H8.6, wdfy-3, xbx-5, Y17G7B.21, Y39G10AR.11, Y43F8C.3, Y50D7A.8, Y54G2A.26, Y57G11C.18, Y64G10A.7, Y71G10AR.4, zfh-2, zfp-1, ZK470.2, zoo-1
